Compounds and their targets, Probes & Drugs
Organism: Homo sapiens
Each line gives the genes, then the name.

MMP13 (biochemical pActivity 5.18) -> PD006415
MMP13 (biochemical pActivity 5.23); AKR1B1 (biochemical pActivity 5.97) -> WAY-158374
MMP13 (biochemical pActivity 5.6) -> ML033 Analog
MMP13 (biochemical pActivity 5.84); MMP2 (biochemical pActivity 4.82); ADAM17 (cellular pActivity 7.96) -> PD082307
MMP13 (biochemical pActivity 5.87) -> PD187172
MMP13 (biochemical pActivity 5.87); MMP2 (biochemical pActivity 5.16); ADAM17 (cellular pActivity 9.0) -> PD085032
MMP13 (biochemical pActivity 6.3) -> PD180928
MMP13 (biochemical pActivity 6.4) -> PD187196
MMP13 (biochemical pActivity 6.41); MMP2 (biochemical pActivity 5.76); ADAM17 (cellular pActivity 8.92) -> PD082102
MMP13 (biochemical pActivity 6.87); ADAM17 (biochemical pActivity 4.85; cellular pActivity 8.7) -> PD084010
MMP13 (biochemical pActivity 6.95); MMP9 (biochemical pActivity 8.3); MMP1 (biochemical pActivity 5.98) -> MMP-9 Inhibitor I
MMP13 (biochemical pActivity 7.14) -> PD006417
MMP13 (biochemical pActivity 7.35) -> PD178999
MMP13 (biochemical pActivity 7.43); MMP2 (biochemical pActivity 5.3) -> PD085933
MMP13 (biochemical pActivity 7.52) -> PD004326
MMP13 (biochemical pActivity 7.66); MMP1 (biochemical pActivity 6.0); MMP8 (biochemical pActivity 6.23) -> PD180927
MMP13 (biochemical pActivity 8.1) -> MMP-13 Inhibitor
MMP13 (biochemical pActivity 8.11); MMP1 (biochemical pActivity 6.77) -> PD082179
MMP13 (biochemical pActivity 8.22); MMP1 (biochemical pActivity 5.82) -> PD180929
MMP13 (biochemical pActivity 8.4); MMP1 (biochemical pActivity 6.22) -> PD180930
MMP13 (biochemical pActivity 9.17); SLC22A8 (cellular pActivity 4.75) -> PD004974
MMP13 (cellular pActivity 6.6) -> Isosilybin
MMP13 (inhibitor); MMP3 (inhibitor) -> PD008234
MMP13 (inhibitor; biochemical pActivity 5.0) -> CL-82198
MMP13 (inhibitor; biochemical pActivity 7.25) -> [18F]FMBP
MMP13 (inhibitor; biochemical pActivity 7.8); MMP10 (inhibitor; biochemical pActivity 5.51); MMP8 (inhibitor; biochemical pActivity 5.92) -> MMP13 tracer  [18F]5j
MMP13 (inhibitor; biochemical pActivity 8.82) -> PF-152
MMP13 (inhibitor; biochemical pActivity 9.2); MMP14 (biochemical pActivity 7.64) -> PMID17935984C1
MMP14 (biochemical pActivity 4.71); L3MBTL1 (biochemical pActivity 5.0) -> CARMINIC ACID
MMP14 (inhibitor; biochemical pActivity 6.92); MMP9 (inhibitor; biochemical pActivity 7.72); MMP2 (inhibitor; biochemical pActivity 6.9) -> (R)-ND-336
MMP2 (biochemical pActivity 4.12) -> PD218914
MMP2 (biochemical pActivity 4.24) -> PD005730
MMP2 (biochemical pActivity 4.3); MMP9 (biochemical pActivity 4.96) -> heptobarbital
MMP2 (biochemical pActivity 4.99); MMP8 (biochemical pActivity 4.92) -> TJ-M2010-5
MMP2 (biochemical pActivity 5.4); MMP9 (biochemical pActivity 4.7) -> cis-ACCP
MMP2 (biochemical pActivity 5.44); MMP13 (biochemical pActivity 6.08); ADAM17 (cellular pActivity 8.7) -> PD081207
MMP2 (biochemical pActivity 5.49) -> CLINOPODIC ACID C
MMP2 (biochemical pActivity 5.52); MMP1 (biochemical pActivity 5.52); MMP3 (inhibitor; biochemical pActivity 7.75) -> PNU-142372
MMP2 (biochemical pActivity 5.62); MMP1 (biochemical pActivity 4.35) -> MMP-2 Inhibitor II
MMP2 (biochemical pActivity 5.7); ADAM10 (biochemical pActivity 7.92; cellular pActivity 7.85) -> CHEMBL253665
